microRNA set: chaperone-mediated autophagy (GO:0061684)
Species: Homo sapiens
Database: miEAA, GO Annotations indirect mature

microRNAs (205):
hsa-miR-6755-3p, hsa-miR-877-5p, hsa-miR-3666, hsa-miR-183-5p, hsa-miR-4537, hsa-miR-548k, hsa-miR-365b-3p, hsa-miR-103a-3p, hsa-miR-3125, hsa-miR-338-5p, hsa-miR-23a-3p, hsa-miR-454-3p, hsa-miR-615-3p, hsa-miR-587, hsa-miR-340-5p, hsa-miR-548c-5p, hsa-miR-4295, hsa-miR-548ah-5p, hsa-miR-4279, hsa-miR-548av-5p, hsa-miR-130b-3p, hsa-miR-139-5p, hsa-miR-6832-5p, hsa-miR-503-5p, hsa-miR-130b-5p,
hsa-miR-93-5p, hsa-miR-6756-3p, hsa-miR-3667-3p, hsa-miR-32-5p, hsa-miR-606, hsa-miR-7853-5p, hsa-miR-559, hsa-miR-6074, hsa-miR-3692-3p, hsa-miR-30c-5p, hsa-miR-3674, hsa-miR-224-5p, hsa-miR-362-5p, hsa-miR-6798-3p, hsa-miR-1277-5p, hsa-miR-301a-3p, hsa-miR-148a-3p, hsa-miR-548ab, hsa-miR-500b-5p, hsa-miR-365a-3p, hsa-miR-6810-3p, hsa-miR-33a-3p, hsa-miR-600, hsa-miR-331-3p, hsa-miR-548f-5p,
hsa-miR-548a-5p, hsa-miR-130a-3p, hsa-miR-4677-3p, hsa-miR-548d-5p, hsa-miR-6509-3p, hsa-miR-550a-3p, hsa-miR-3914, hsa-miR-6868-3p, hsa-miR-4436b-5p, hsa-miR-16-5p, hsa-miR-6838-5p, hsa-miR-4796-3p, hsa-miR-92b-3p, hsa-miR-2115-3p, hsa-miR-548aj-5p, hsa-miR-548w, hsa-miR-873-5p, hsa-miR-10a-5p, hsa-miR-802, hsa-miR-4272, hsa-miR-4524a-5p, hsa-miR-425-5p, hsa-miR-25-3p, hsa-miR-15b-5p, hsa-miR-484,
hsa-miR-548ae-5p, hsa-miR-548aq-5p, hsa-miR-151a-5p, hsa-miR-5697, hsa-miR-20a-5p, hsa-miR-34c-5p, hsa-miR-374a-3p, hsa-miR-15a-5p, hsa-miR-324-3p, hsa-miR-424-5p, hsa-miR-26b-5p, hsa-miR-1323, hsa-miR-451b, hsa-miR-17-5p, hsa-miR-142-5p, hsa-miR-185-5p, hsa-miR-760, hsa-miR-548o-5p, hsa-miR-3064-3p, hsa-miR-646, hsa-miR-30e-5p, hsa-miR-582-5p, hsa-miR-92a-3p, hsa-miR-106a-3p, hsa-miR-26a-5p,
hsa-miR-200c-5p, hsa-miR-141-5p, hsa-miR-1914-5p, hsa-miR-320a-3p, hsa-miR-548x-5p, hsa-miR-607, hsa-miR-548ad-5p, hsa-miR-4438, hsa-miR-526b-3p, hsa-miR-6847-5p, hsa-miR-371a-5p, hsa-miR-548ap-5p, hsa-miR-7-1-3p, hsa-miR-7-2-3p, hsa-miR-3609, hsa-miR-1297, hsa-miR-4307, hsa-miR-3133, hsa-miR-501-5p, hsa-miR-548h-5p, hsa-miR-548ar-5p, hsa-miR-106b-5p, hsa-miR-1278, hsa-miR-152-3p, hsa-miR-4465,
hsa-miR-6509-5p, hsa-miR-6849-3p, hsa-miR-548as-5p, hsa-miR-106a-5p, hsa-miR-548p, hsa-miR-5590-5p, hsa-miR-6734-3p, hsa-miR-548bb-5p, hsa-miR-204-5p, hsa-miR-1276, hsa-miR-6859-5p, hsa-miR-519b-3p, hsa-miR-149-5p, hsa-miR-21-5p, hsa-miR-548j-5p, hsa-miR-27a-3p, hsa-miR-548l, hsa-miR-448, hsa-miR-4732-5p, hsa-miR-548ak, hsa-miR-4679, hsa-miR-8485, hsa-miR-1244, hsa-let-7b-5p, hsa-miR-5089-3p,
hsa-miR-548au-5p, hsa-miR-6746-3p, hsa-miR-656-3p, hsa-miR-8054, hsa-miR-1226-3p, hsa-miR-3671, hsa-miR-6801-3p, hsa-miR-519a-3p, hsa-miR-219a-2-3p, hsa-miR-889-3p, hsa-miR-4703-3p, hsa-miR-6826-3p, hsa-miR-421, hsa-miR-7151-3p, hsa-miR-32-3p, hsa-miR-5590-3p, hsa-miR-105-5p, hsa-miR-20b-5p, hsa-miR-497-5p, hsa-miR-361-5p, hsa-miR-519c-3p, hsa-miR-3152-3p, hsa-miR-548g-5p, hsa-miR-140-3p, hsa-miR-548i,
hsa-miR-378a-3p, hsa-miR-548b-5p, hsa-miR-375-3p, hsa-miR-3127-3p, hsa-miR-4257, hsa-miR-33a-5p, hsa-miR-3916, hsa-miR-186-5p, hsa-miR-4724-5p, hsa-miR-548y, hsa-miR-101-3p, hsa-miR-195-5p, hsa-miR-519d-3p, hsa-miR-377-3p, hsa-miR-222-3p, hsa-miR-499b-5p, hsa-miR-580-3p, hsa-miR-548am-5p, hsa-miR-301b-3p, hsa-miR-4524b-5p, hsa-miR-548c-3p, hsa-miR-548ay-5p, hsa-miR-5688, hsa-miR-205-5p, hsa-miR-625-3p,
hsa-miR-495-3p, hsa-miR-497-3p, hsa-miR-3943, hsa-miR-148b-3p, hsa-miR-124-3p
